Organism: Homo sapiens
Source: Harmonizome dataset Reactome Pathways 2024
Set type: pathway
Association: protein-pathway associations from curated pathways
Measurement: association by literature curation

Genes (27):
AKT1, APBB1IP, BCAR1, CRK, CSK, FGA, FGB, FGG, FN1, GRB2, ITGA2B, ITGB3, PDPK1, PTK2, PTPN1, RAP1A, RAP1B, RAPGEF3, RAPGEF4, RASGRP1, RASGRP2, SHC1, SOS1, SRC, SYK,
TLN1, VWF

Gene list: Integrin signaling
Link: https://reactome.org/PathwayBrowser/#/R-HSA-354192
